Organism: Rattus norvegicus
Source: miEAA, miRBase Cluster precursor

microRNAs (14):
rno-mir-3551, rno-mir-3580, rno-mir-463, rno-mir-465, rno-mir-471, rno-mir-741, rno-mir-742, rno-mir-743a, rno-mir-743b, rno-mir-871, rno-mir-878, rno-mir-880, rno-mir-881, rno-mir-883

microRNA set: chrX 151252828 151297443
